Structure: cerebellar cortex
Species: Mus musculus
Database: Alliance of Genome Resources curated wild-type expression
Identifier: EMAPA:35211
Synonyms: cerebellum cortex
Parent terms: part of cerebellum gray matter
Child terms with annotated genes: cerebellum granule cell layer (808); cerebellum molecular layer (267)
Aspect: anatomical structure
Further genes annotated only to more specific terms: 803

Genes expressed here (73):
- Adam11 (a disintegrin and metallopeptidase domain 11): (TS28, RNA in situ) PMID:12088751
- Adk (adenosine kinase): (TS28, immunohistochemistry) PMID:33863781; (TS27, immunohistochemistry) PMID:33863781
- Aldoc (aldolase C, fructose-bisphosphate): (TS28, immunohistochemistry) PMID:17436294
- Arf6 (ARF GTPase 6): (TS28, RNA in situ) PMID:15836626; (TS27, RNA in situ) PMID:15836626
- Ascl1 (achaete-scute family bHLH transcription factor 1): (TS28, RNA in situ) PMID:19217896; (TS27, RNA in situ) PMID:19217896
- Atf5 (activating transcription factor 5): (TS28, immunohistochemistry) PMID:22095825; (TS27, immunohistochemistry) PMID:22095825
- Atxn1 (ataxin 1): (TS28, RNA in situ) PMID:8789437
- Bcan (brevican): (TS28, immunohistochemistry) PMID:14550776
- Bcar1 (breast cancer anti-estrogen resistance 1): (TS28, immunohistochemistry) PMID:16687575
- Casp3 (caspase 3): (TS26, immunohistochemistry) PMID:24466353
- Cbln1 (cerebellin 1 precursor protein): (TS28, RNA in situ) PMID:16930405
- Cbln3 (cerebellin 3 precursor protein): (TS28, RNA in situ) PMID:16930405
- Cc2d1a (coiled-coil and C2 domain containing 1A): (TS27, RNA in situ) PMID:16033914
- Cck (cholecystokinin): (TS28, RNase protection) PMID:2011497
- Ccna2 (cyclin A2): (TS27, immunohistochemistry) PMID:20863901
- Cdh11 (cadherin 11): (TS24, RNA in situ) PMID:8853994
- Cdk2 (cyclin dependent kinase 2): (TS27, immunohistochemistry) PMID:20863901
- Cdkn1b (cyclin dependent kinase inhibitor 1B): (TS27, immunohistochemistry) PMID:20863901
- Celsr2 (cadherin, EGF LAG seven-pass G-type receptor 2): (TS27, RNA in situ) PMID:11850187
- Cplx2 (complexin 2): (TS28, immunohistochemistry) PMID:7635198
- Dact1 (dishevelled-binding antagonist of beta-catenin 1): (TS28, knock-in reporter) PMID:24681206
- Dag1 (dystroglycan 1): (TS24, immunohistochemistry) PMID:15351499
- Dlg1 (discs large MAGUK scaffold protein 1): (TS28, RNA in situ) PMID:18618587
- Dmd (dystrophin, muscular dystrophy): (TS28, knock-in reporter) PMID:9626497
- Drg1 (developmentally regulated GTP binding protein 1): (TS28, RNA in situ) PMID:1280421
- Epha3 (Eph receptor A3): (TS27, immunohistochemistry) PMID:10495276
- Epha7 (Eph receptor A7): (TS27, immunohistochemistry) PMID:10495276
- Fabp7 (fatty acid binding protein 7, brain): (TS28, RNA in situ) PMID:7956838; (TS27, immunohistochemistry) PMID:7956838; 1 more
- Fez1 (fasciculation and elongation protein zeta 1): (TS28, western) PMID:18647754
- Fgf15 (fibroblast growth factor 15): (TS27, RNA in situ) PMID:12915315; (TS28, RNA in situ) PMID:12915315; 1 more
- Fktn (fukutin): (TS24, immunohistochemistry) PMID:15351499
- Fmn1 (formin 1): (TS28, northern) PMID:2392150
- Foxp2 (forkhead box P2): (TS28, immunohistochemistry) PMID:21935935
- Fyn (Fyn proto-oncogene, Src family tyrosine kinase): (TS28, immunohistochemistry) PMID:16687575
- Gad1 (glutamate decarboxylase 1): (TS26, immunohistochemistry) PMID:21592321
- Galnt17 (polypeptide N-acetylgalactosaminyltransferase 17): (TS28, RNA in situ) PMID:7808217; (TS27, RNA in situ) PMID:7808217
- Gfap (glial fibrillary acidic protein): (TS28, immunohistochemistry) PMID:7956838; (TS28, immunohistochemistry) PMID:33863781; 1 more
- Gpr155 (G protein-coupled receptor 155): (TS28, RNA in situ) PMID:20537985
- Gria1 (glutamate receptor, ionotropic, AMPA1 (alpha 1)): (TS28, immunohistochemistry) PMID:32891704
- Grin2c (glutamate receptor, ionotropic, NMDA2C (epsilon 3)): (TS27, RNA in situ) PMID:7518474
- H2-M3 (histocompatibility 2, M region locus 3): (TS27, RNA in situ) PMID:26040564; (TS28, RNA in situ) PMID:26040564
- Hapln4 (hyaluronan and proteoglycan link protein 4): (TS28, RNA in situ) PMID:14550776; (TS28, immunohistochemistry) PMID:14550776
- Hs6st2 (heparan sulfate 6-O-sulfotransferase 2): (TS28, RNA in situ) PMID:15944372; (TS27, RNA in situ) PMID:15944372
- Igdcc3 (immunoglobulin superfamily, DCC subclass, member 3): (TS28, knock-in reporter) PMID:11486040
- Jph3 (junctophilin 3): (TS28, RNA in situ) PMID:14559359
- Jph4 (junctophilin 4): (TS28, RNA in situ) PMID:14559359
- Kat6b (K(lysine) acetyltransferase 6B): (TS25, RNA in situ) PMID:10821753
- Lingo1 (leucine rich repeat and Ig domain containing 1): (TS28, western) PMID:18186492
- Mki67 (antigen identified by monoclonal antibody Ki 67): (TS27, immunohistochemistry) PMID:20863901; (TS27, immunohistochemistry) PMID:33863781
- Naa15 (N(alpha)-acetyltransferase 15, NatA auxiliary subunit): (TS27, RNA in situ) PMID:11297529
- Ncoa6 (nuclear receptor coactivator 6): (TS28, RNA in situ) PMID:10681503
- Ndn (necdin, MAGE family member): (TS28, immunohistochemistry) PMID:10965153
- Ndst3 (N-deacetylase/N-sulfotransferase (heparan glucosaminyl) 3): (TS28, RNA in situ) PMID:15944372
- Nkx3-1 (NK3 homeobox 1): (TS27, RNA in situ) PMID:10415359
- Nr2f2 (nuclear receptor subfamily 2, group F, member 2): (TS26, immunohistochemistry) PMID:24466353
- Plagl1 (pleiomorphic adenoma gene-like 1): (TS26, immunohistochemistry) PMID:21592321
- Plppr5 (phospholipid phosphatase related 5): (TS28, immunohistochemistry) PMID:35496908
- Prrt2 (proline-rich transmembrane protein 2): (TS28, immunohistochemistry) PMID:32891704
- Psap (prosaposin): (TS28, RNA in situ) PMID:7992842
- Rbfox3 (RNA binding protein, fox-1 homolog (C. elegans) 3): (TS27, immunohistochemistry) PMID:33863781; (TS28, immunohistochemistry) PMID:22178608; 2 more
- Scrt1 (scratch family zinc finger 1): (TS28, RNA in situ) PMID:16773660; (TS27, RNA in situ) PMID:16773660
- Scrt2 (scratch family zinc finger 2): (TS28, RNA in situ) PMID:16773660; (TS27, RNA in situ) PMID:16773660
- Slc1a2 (solute carrier family 1 (glial high affinity glutamate transporter), member 2): (TS28, RNA in situ) PMID:8601800; (TS28, immunohistochemistry) PMID:20531390
- Slc1a3 (solute carrier family 1 (glial high affinity glutamate transporter), member 3): (TS28, RNA in situ) PMID:8601800; (TS27, RNA in situ) PMID:8601800
- Snca (synuclein, alpha): (TS24, immunohistochemistry) PMID:19885730; (TS26, immunohistochemistry) PMID:19885730
- Sorl1 (sortilin-related receptor, LDLR class A repeats-containing): (TS28, RNA in situ) PMID:9726247
- Src (src proto-oncogene, non-receptor tyrosine kinase): (TS28, immunohistochemistry) PMID:16687575
- Tbcb (tubulin folding cofactor B): (TS28, western) PMID:17217416
- Tmem50b (transmembrane protein 50B): (TS28, immunohistochemistry) PMID:18541381
- Tspyl2 (TSPY-like 2): (TS28, immunohistochemistry) PMID:16374801
- Tub (TUB bipartite transcription factor): (TS28, RNA in situ) PMID:9700199
- Uchl1 (ubiquitin carboxy-terminal hydrolase L1): (TS27, RNA in situ) PMID:7600671; (TS27, immunohistochemistry) PMID:7600671
- Yes1 (YES proto-oncogene 1, Src family tyrosine kinase): (TS28, immunohistochemistry) PMID:16687575
